Stag2 (STAG2 cohesin complex component)
Mus musculus, ChIP-Atlas target genes

Method: ChIP-seq peaks within 1 kb of the transcription start site, averaged over public experiments; at most 1,000 genes are listed

Genes ranked by mean peak score (1000):
Ptpru Spata20 Pou2f2 Ankrd6 Scgb1c1 Sik2 Wdr38 Mro Snx18 Ccdc110 Chd9 Dip2b Atad2b Abca14 Flnb Ccin Rprm Calb2 Megf10 Denr Tmem270 Scnn1g Dhx8 Hoxc10 Ankrd39
Pxn Cilk1 Sp2 Tgfb3 Zfp638 Bcl6b Cirbp Bdnf Apob Gdf5 Tmem220 Ddx20 Synm Rac3 Mapk14 Kifc2 Rwdd3 Irak2 Mertk Mgat5b 2010003K11Rik Afmid B9d1 Tafa2 Bcl2l1
Cdc20b Dusp13 Ago2 Syn3 Kmt2b Ccdc85a Ccdc83 Bambi Snai1 Slc6a4 Map4k5 Atl1 Epb41l4b Tsen54 Caskin2 Ephb1 Mtnr1a Radil Tedc1 Islr2 Tmcc2 Setd2 Ppdpf Nyx Cdk5rap3
Myo7a Rad51d Piezo1 Ube2q1 Dpep2 Mical2 Slc36a1 Rbm4b Katnbl1 Gse1 Pds5b Necab2 Iscu Tmem242 Spock1 Clu Stat6 Tshr Pex10 Nog Epc1 Mterf1a Pop5 Crybg1 Tpm1
Cnnm2 Col6a2 Itga9 Trappc3 Wnt9a Tlcd1 Bdh2 Arl4a Cdc42ep2 Mterf1b Casp2 Lig4 Lsm11 Hoxa5 Nob1 Mcm5 Pfn4 Plcb1 Aadat Faap20 Ube2ql1 Ryr2 Limk2 Tmem158 Col23a1
Pink1 Rab37 Becn1 Col1a1 Grik4 Csmd3 Adra1b Mettl21a Stra8 Rerg Vps18 Pcdhac1 Rai1 Ccdc124 Gm8439 Gm6569 Htr1a Ppm1j Kif26a Ahcyl1 Rbm17 Alpl Tinf2 Trappc5 Tagln
Ddx24 Upk2 Parm1 Vcf2 Cfap299 Sufu Actr1a Mlf2 Usp36 Best1 Lhfpl7 Tfap2c Ephb6 Rcc1 Snrpe Vegfa Gcc1 Cyp11a1 Gnptab Selenom Tafa5 Dtx4 Csrp1 Dhcr7 Ninj2
Farp1 Gm11100 Rhof A630001G21Rik Hoxb5 Tbc1d9b Catip Dctpp1 Pde2a Pcdhga12 Cyhr1 Slc25a45 Slc26a8 Tesmin Parp11 Gprc5b Npff Fntb Trpm3 Rab32 Adra2b Flvcr2 Slc39a13 Ntrk1 Top1mt
Tk1 Wnt7a Nectin1 Ovca2 Inhba Sorcs2 Rab27a Rnd3 Mapkapk3 Stag2 Lif Tmem14a Afap1l2 Cd276 Cbfa2t3 Nme1 Zcwpw2 Azi2 Pgcka1 Basp1 Uqcc2 Dnajc16 Tcf7l1 Cep85 Trpm5
Ints14 Sh3glb1 Lactbl1 Mrpl39 Tmem95 Sh3rf3 Cd164 Tph2 Ddah2 AI413582 Lsr Fam187b Reps1 M6pr Rrs1 Adprhl1 Cnmd Kcnh1 Ptpre Acbd4 Tmtc2 Traf5 Nfkbil1 Atp6v1g2 Epb41l4a
Timm22 Idnk Zfp54 Prickle4 Frs3 Timcc L3mbtl3 Gata3 Mrps14 Hjurp A730008H23Rik Or2c1 Nat8f4 Dusp23 Rab3il1 Fcor Psg16 Asf1b Vta1 Taf1c Rrp9 Parp3 Spag1 Ush1g Otop2
Cntnap3 Mycn Gadd45b Cstdc2 Ap4e1 Senp3 Ephb3 Zfp746 Pdgfra Nr1h3 Mafb Borcs5 Rnf150 Haus4 Edrf1 Zfp319 Usb1 Tns1 Rufy4 Cbln2 Alkbh7 Vav2 Chct1 Ror1 Coq2
Garem1 Cemip2 Fmnl3 Tent5b Cdh23 Ttll1 Gstm6 Rcan1 Atp6v0d1 Cemip Npr1 Tnfrsf21 Mmp17 Ppp2cb Slc2a1 Aipl1 Nceh1 Pold1 Grm8 Als2 Zfp786 Gas2l1 Rtn4rl1 Olfml3 Gcdh
Rhou Zfp345 Zfta Mrpl17 Lrrc8a Cpe Plekhb1 Garem2 N4bp2l2 Parl Tesk1 Hcn1 Nrtn Pex5 Cdk17 Gm3667 Cryzl2 Abca1 Phax Aldh7a1 Lyzl6 Vps37d Tonsl Amz2 Pim1
Dpp6 Slc2a4 Apbb2 Tnfaip3 Gng8 Adra1d Nedd4l Synj2 Ptges2 Erap1 Pdzd9 Adam12 Bmp1 Tmem191 Klhdc9 Uqcrc1 Cdk9 Esr2 Drd1 Tcp11 Dock5 Gabra5 Alcam Ppard Jagn1
Mtcl2 Stag1 Cr1l Tomm5 St8sia1 Ndufaf6 Pax2 C1s1 Galt Pfkfb3 Fam161a Usp35 Kctd21 Insrr Apmap Sdk1 Nrg1 Kcnk13 Tex2 Hsd17b6 Mrpl2 Klc4 Mettl2 Flna Cyp21a1
Kcnj6 Idh1 Derl1 Slc12a9 Gbp3 Pdrg1 Ptpn2 Rnf43 Fgf18 Thbs1 Itga4 Meak7 Mroh3 Gm5544 Pmm1 Syt17 Glipr1l3 Oma1 Zfp97 Prkar1a Ngdn Gm38396 Gm10634 Psmc4 Tlr2
Hapln2 Ppfia4 Slc12a5 Erlin2 Med23 Lix1 Asmt Slc7a7 Setbp1 Cep164 Rapgef1 Tpra1 Dact3 Cfap100 Dop1a Rpl18a Mcidas Prcp Ddias Tmem184b Cntfr Ttll6 Smc3 Def6 Adra2a
Slc35b1 Fbxl22 Atxn3 Gpx8 Adam32 Slc35c1 Scn3a Rfng Gps1 Sbk2 Hs3st1 Stk11 Pcp4 Cep135 Pdxdc1 Mpv17l Itih1 Thumpd2 Pafah2 Med13 Cyren Adamts17 Ypel5 Fam171a1 Mettl1
Eef1akmt3 Ramp1 Dnajc12 Bcl11a Stmp1 Stk32b Dtwd2 Slc9d1 Dcun1d2 Haspin Pou2f1 Ltbp1 Yrdc 1110065P20Rik Hmg20b A830018L16Rik Ntn5 Borcs6 Gypa Gale Pcdhb2 Lipe Cyrib Mllt1 Scara5
Pdzd2 Deptor Gmeb1 Ntrk2 Dcdc5 Dmtn Pkn3 Carmil2 Lig3 Ptgfr Ehd2 Adam19 Slc22a23 Camk2d Mkln1 Ikbkb Nectin2 Pisd Lgr6 Slc16a11 Susd6 Gad1 Setmar Abhd13 Mc5r
Tent5d Chmp1b2 Igfbp7 Dsel C2cd4b Zpr1 Ror2 Dand5 Rasl2-9 Gucy1a2 Rgs20 Suox Gins4 H4c11 Ankrd44 Plec Eml1 Zfp868 Yipf1 Zbtb45 Dlk2 Tmem106c Rtl9 Gli1 Gdnf
Natd1 Gstm1 Calhm5 Ap1m2 Pcdhgb7 Nabp2 Ddx47 Polr3e Dynlt5 Lgi4 Comtd1 Elof1 Lrig2 Slc43a2 Trim34a Prep Pafah1b3 Wiz Sidt2 Csnk1e Ptprm Cfap97d1 Srgap1 Ndufaf4 Qrich1
Ankle1 Dkk4 Igfbp3 Nkain2 Gm3336 Grin2b Plekhg2 Trip10 Ckap5 Trib3 Asb4 Grin3a Gnas Tal2 C1qc Oasl1 Nme6 Lingo1 Rxfp3 Tmem134 Aip Wnt11 Kcnip2 Pcdhb11 Asb16
Ntm Rusc1 Nrxn2 Sik1 Chka Mnt Rnf26 Otub2 Inka1 Nol12 Ap5b1 Abca7 Cdh22 Col14a1 App Sulf2 Creg2 Sgk1 Zpbp Atxn7l1 Sema3d Atg16l1 Ascl5 Col27a1 Poc1a
Ciao3 Magi1 Vezt Fgd6 Grk5 Hoxc5 Taf6 Cnpy4 Ect2l Vasp Lmo1 Hook2 Nat8 Nifk 4921528I07Rik Fbxl7 Astl Oaf Fam220a Spata33 Chmp1a Polr1g Nr2c2ap Zbtb22 Pts
Vps36 Pcdhb22 Bcr Taf6l Atp5f1d Pepf Pcdhgc3 Mcrip2 Plcd3 Ca2 Cpne8 Zfp788 Acaa1b Tmem198b Dnajc14 Fem1a Efcab14 Wdr5 Ift57 Efnb2 Lrrc71 Rev1 Slc25a23 Stx3 Psmd11
Mgat4b B3galnt1 Ift38 1700037C18Rik Dapk2 Mc3r Fgfr2 Cenpx Tnni2 Pigc 4930558K02Rik Camk1d Arrdc4 Plp1 Cyb561 Suds3 Zfp52 B3gat2 Cnnm4 Sh3bp5 Hdac5 Sat1 Mex3b Hspb9 Lrrk1
Nme8 Ccdc71l Atp8b5 Catsperz Cep120 Srebf2 Barx2 Msantd1 Egr2 Kdelr2 Fitm2 Efnb1 Klhl25 Tspan3 Flrt3 Pias4 Lrrc45 Med11 5730507C01Rik Samd9l Armc5 Zfp696 Dop1b Tfap2a Rpp30
Wbp2 Paqr8 Sik3 Pafah1b2 Gli2 Ccdc126 Zfp469 Hic1 Myo1d Jun Zmym3 Mest Gga1 Elf3 Nkain3 Serpinb9 Eid2b Npy1r Slc6a9 Hyal2 Mia2 Ttc21b Prss48 Scpep1 Gcnt1
Vgll4 Snx33 Cdk6 Tcf7l2 Itgbl1 Map7 Dusp7 Dlgap4 Mical3 Socs3 Nrxn1 Myof Il7 Nckipsd Usp44 Cgnl1 Lpin3 Tmem39b Carmil1 Tnrc6b Prdm16 Nit2 Fbxo43 Gucy2g Foxs1
Larp1 Gh Cfap77 Inppl1 Chrm5 Dmac2 Lacc1 Ccdc122 Proser2 Adck2 Man2b2 Asap2 Tgfb1i1 Zswim4 Otos Socs1 Fbxo47 Atp2c1 Miso1 Epha6 Myog Cebpa Rbx1 Dagla Marveld3
Prss57 Dock3 Rae1 Sub1 Btbd16 Jag1 Tmem200a Scai Sirt7 Fimp1 Sh3pxd2a Bms1 H6pd Eif3f Sec24c Ski Glipr2 Dync1li2 Amigo3 Fam222a Faf2 Ndufv1 Has2 Cdh4 Icam4
Lrfn3 Mnd1 Arid3a Kirrel2 Rbmxl2 Pcdhb14 Gm7932 Hps3 Kctd1 Ube2l6 Dnah7a Gpr150 Entpd6 Lancl1 Ltbp2 Adora2a Stk35 Elmo2 Ap5s1 Usp50 Sys1 Npc1 Hmbs Saa3 Kctd16
Ctdsp1 Prr5l Rbis Rsad1 Tex48 C1s2 Hsd17b14 Polr2h Clcn2 Ltb4r2 Alms1 Ethe1 Tmem201 Fbxo7 Sgce Peg10 Rnasel Nt5m Pla2r1 Zfp536 Mmaa Sfi1 Wrap53 Trp53 Ybx3
Szrd1 Baz2a Slc6a19 Irak1 Mei4 Atp11c Adprs Pip5k1c Vsir Adamts15 Arrb2 6820408C15Rik Mettl24 Zzz3 Sdc2 Tnk2 Or2ad1 Cops7a Slc35f1 Plekho2 Taf15 Fut7 Ammecr1l Irx6 Dlgap1
Ankrd68 Ehd3 Tsfm Tmed4 Nsg2 Sack1d Frem2 Capn2 Pex7 Apba1 Zfp51 Tmem178b Csf3 Fbxo6 Cdiptos Cdipt Ptma Fgf15 Zfp954 Grb14 Abr Hexim1 Ccny Pan3 Ubfd1
Ears2 Xtbd1 Pcdhb8 Mgat5 Dnajc8 Atp5if1 Pgam5 Zfp74 Zfp219 Trim65 Matn2 Rasgrp2 Dapk1 Axin2 Inpp4b Echdc2 Tdrd7 C130074G19Rik Uggt2 Gpha2 Phospho1 Klhdc8b Ccdc71 Rpl7a Med22
Pcdhgb6 C2cd2 Ctcf Arl15 Ccbe1 Nxnl2 Eva1c Trim69 Edar Ncor2 Slc35e4 Spns1 Asnsd1 Asdurf Ghdc Ube2i Fkbp8 BC048507 Tmpo Pth2r Nbn Drc12 Iqgap2 Pcdhb3 Map3k15
Get1 Alkbh4 Lrfn2 Zfp282 Pmepa1 Kctd15 Ocstamp Slc9a4 Tfeb Znrf1 Megf8 Hcn4 Endov Tnfaip8l2 Dhx32 Ahcyl2 Fndc1 Sema5b C1rl 3110040N11Rik Scn2a Opcml Krabd5 Vps35l Zfp729a
